PMC7806950-mmc2.xlsx-SET Significant-DEGs-Table S2 Significant DEGs Following Targeting Of dSaCas9-repressors To DUX4 DUX4
Homo sapiens, Enrichr library Rummagene transcription factors

Study: PMC7806950
Set type: gene sets mined from supplementary tables of open-access papers
Resource: https://rummagene.com/

Genes (149):
- TPPP3 (tubulin polymerization promoting protein family member 3)
- SLN (sarcolipin)
- LY75-CD302 (LY75-CD302 readthrough)
- APOL2 (apolipoprotein L2)
- GRIA1 (glutamate ionotropic receptor AMPA type subunit 1)
- LGALS9B (galectin 9B)
- TNFRSF10C (TNF receptor superfamily member 10c)
- DAW1 (dynein assembly factor with WD repeats 1)
- IRAG1 (inositol 1,4,5-triphosphate receptor associated 1)
- COMP (cartilage oligomeric matrix protein)
- OTOF (otoferlin)
- IFI27L1 (interferon alpha inducible protein 27 like 1)
- ADRA2B (adrenoceptor alpha 2B)
- CYP1B1 (cytochrome P450 family 1 subfamily B member 1)
- PTHLH (parathyroid hormone like hormone)
- CD36 (CD36 molecule (CD36 blood group))
- ACSM5 (acyl-CoA synthetase medium chain family member 5)
- PARP14 (poly(ADP-ribose) polymerase family member 14)
- PRELP (proline and arginine rich end leucine rich repeat protein)
- IFIT3 (interferon induced protein with tetratricopeptide repeats 3)
- C3 (complement C3)
- APOL3 (apolipoprotein L3)
- HERC6 (HECT and RLD domain containing E3 ubiquitin protein ligase family member 6)
- CCKAR (cholecystokinin A receptor)
- DTX3L (deltex E3 ubiquitin ligase 3L)
- EPYC (epiphycan)
- ITGA8 (integrin subunit alpha 8)
- LY75 (lymphocyte antigen 75)
- CLEC18A (C-type lectin domain family 18 member A)
- IL6 (interleukin 6)
- SEPTIN4 (septin 4)
- FRAS1 (Fraser extracellular matrix complex subunit 1)
- TNFRSF10D (TNF receptor superfamily member 10d)
- LGALS3BP (galectin 3 binding protein)
- SERPING1 (serpin family G member 1)
- TAGLN (transgelin)
- RNF144A (ring finger protein 144A)
- KRT18 (keratin 18)
- OAS1 (2'-5'-oligoadenylate synthetase 1)
- RASGEF1A (RasGEF domain family member 1A)
- COL10A1 (collagen type X alpha 1 chain)
- IL20RA (interleukin 20 receptor subunit alpha)
- SPTBN5 (spectrin beta, non-erythrocytic 5)
- PSMB8 (proteasome 20S subunit beta 8)
- IFITM3 (interferon induced transmembrane protein 3)
- TRIM14 (tripartite motif containing 14)
- HS6ST2 (heparan sulfate 6-O-sulfotransferase 2)
- IFI27L2 (interferon alpha inducible protein 27 like 2)
- MISP3 (MISP family member 3)
- MAPK10 (mitogen-activated protein kinase 10)
- TYMP (thymidine phosphorylase)
- OAS3 (2'-5'-oligoadenylate synthetase 3)
- AQP1 (aquaporin 1 (Colton blood group))
- CASP1 (caspase 1)
- WDR17 (WD repeat domain 17)
- BST2 (bone marrow stromal cell antigen 2)
- IFI44 (interferon induced protein 44)
- TAP1 (transporter 1, ATP binding cassette subfamily B member)
- CLEC18C (C-type lectin domain family 18 member C)
- LMOD1 (leiomodin 1)
- ANGPTL7 (angiopoietin like 7)
- TNFSF10 (TNF superfamily member 10)
- LAMP5 (lysosome associated membrane protein 5)
- C1R (complement C1r)
- APOA1 (apolipoprotein A1)
- IFIT1B (interferon induced protein with tetratricopeptide repeats 1B)
- IFIT1 (interferon induced protein with tetratricopeptide repeats 1)
- CLEC18B (C-type lectin domain family 18 member B)
- LTK (leukocyte receptor tyrosine kinase)
- ZMYND12 (zinc finger MYND-type containing 12)
- SAMHD1 (SAM and HD domain containing deoxynucleoside triphosphate triphosphohydrolase 1)
- IFI27 (interferon alpha inducible protein 27)
- IFIT2 (interferon induced protein with tetratricopeptide repeats 2)
- IFI44L (interferon induced protein 44 like)
- OAS2 (2'-5'-oligoadenylate synthetase 2)
- MASP1 (MBL associated serine protease 1)
- MYBPC2 (myosin binding protein C2)
- APOL4 (apolipoprotein L4)
- SLC6A15 (solute carrier family 6 member 15)
- IRF6 (interferon regulatory factor 6)
- PATL2 (PAT1 homolog 2)
- ACTG2 (actin gamma 2, smooth muscle)
- IL15RA (interleukin 15 receptor subunit alpha)
- CFB (complement factor B)
- ASPA (aspartoacylase)
- C1QTNF7 (C1q and TNF related 7)
- ISG15 (ISG15 ubiquitin like modifier)
- HAAO (3-hydroxyanthranilate 3,4-dioxygenase)
- DDX60 (DExD/H-box helicase 60)
- IFITM1 (interferon induced transmembrane protein 1)
- SLC1A2 (solute carrier family 1 member 2)
- KIAA1755 (KIAA1755)
- CD68 (CD68 molecule)
- ID1 (inhibitor of DNA binding 1)
- NXPH3 (neurexophilin 3)
- RSAD2 (radical S-adenosyl methionine domain containing 2)
- TCN2 (transcobalamin 2)
- APOL1 (apolipoprotein L1)
- PDPN (podoplanin)
- CMPK2 (cytidine/uridine monophosphate kinase 2)
- B2M (beta-2-microglobulin)
- SFRP4 (secreted frizzled related protein 4)
- CCN5 (cellular communication network factor 5)
- IRF9 (interferon regulatory factor 9)
- NOD2 (nucleotide binding oligomerization domain containing 2)
- GDF5 (growth differentiation factor 5)
- NPNT (nephronectin)
- MAPK15 (mitogen-activated protein kinase 15)
- LY6E (lymphocyte antigen 6 family member E)
- RTP4 (receptor transporter protein 4)
- SLC15A3 (solute carrier family 15 member 3)
- MX2 (MX dynamin like GTPase 2)
- C2 (complement C2)
- CHRND (cholinergic receptor nicotinic delta subunit)
- SULT1E1 (sulfotransferase family 1E member 1)
- ZNF536 (zinc finger protein 536)
- CCL2 (C-C motif chemokine ligand 2)
- IFIH1 (interferon induced with helicase C domain 1)
- TLR3 (toll like receptor 3)
- CRYBG1 (crystallin beta-gamma domain containing 1)
- PTPRO (protein tyrosine phosphatase receptor type O)
- TM6SF1 (transmembrane 6 superfamily member 1)
- LGALS9C (galectin 9C)
- PTN (pleiotrophin)
- LGALS9 (galectin 9)
- PLSCR1 (phospholipid scramblase 1)
- C1S (complement C1s)
- PARP9 (poly(ADP-ribose) polymerase family member 9)
- CNN1 (calponin 1)
- VCAM1 (vascular cell adhesion molecule 1)
- PSMB9 (proteasome 20S subunit beta 9)
- OASL (2'-5'-oligoadenylate synthetase like)
- CCDC150 (coiled-coil domain containing 150)
- RIGI (RNA sensor RIG-I)
- TNFRSF10A (TNF receptor superfamily member 10a)
- CP (ceruloplasmin)
- USP41P (ubiquitin specific peptidase 41, pseudogene)
- KREMEN2 (kringle containing transmembrane protein 2)
- EPSTI1 (epithelial stromal interaction 1)
- SCN2A (sodium voltage-gated channel alpha subunit 2)
- CDC42BPG (CDC42 binding protein kinase gamma)
- CKM (creatine kinase, M-type)
- IFI35 (interferon induced protein 35)
- SCRG1 (stimulator of chondrogenesis 1)
- USP18 (ubiquitin specific peptidase 18)
- TNFRSF10B (TNF receptor superfamily member 10b)
- MX1 (MX dynamin like GTPase 1)
- MDK (midkine)
- CASS4 (Cas scaffold protein family member 4)
